# resistance to chemicals: decreased (methyl caffeate)

Organism: Saccharomyces cerevisiae S288C
Source: Saccharomyces Genome Database phenotype annotations

Genes whose perturbation gives this phenotype (1):
- LDB19 (Ldb19p): null, large-scale survey PMID:10407277

Parent terms: is a resistance to chemicals: decreased
